GO term: GPI anchor phospholipase C activity
Species: Rattus norvegicus
Database: Gene Ontology annotations
Description: Catalysis of the reaction: glycoprotein phosphatidylinositol + H2O = phosphatidate + glycoprotein inositol, by cleavage of the  first phosphodiester bond between the phosphate and glycerol.
Identifier: GO:0140335
Synonyms: glycoprotein phospholipase C activity; glycosylphosphatidyl inositol-anchor protein phospholipase C activity; GPI-PLC activity
Parent terms: is a C-type glycerophospholipase activity
Aspect: molecular function
Evidence codes: ISO sequence orthology

Genes annotated directly (2):
- Gdpd2 (glycerophosphodiester phosphodiesterase domain containing 2): enables, ISO
- Gdpd4 (glycerophosphodiester phosphodiesterase domain containing 4): enables, ISO
